# Endometrial Hyperplasia

Organism: Homo sapiens
Source: DisGeNET, curated associations
Class: Disease or Syndrome

Associated genes (5):
- PTEN (phosphatase and tensin homolog): score 0.40; CTD; 1 papers
- CDKN1C (cyclin dependent kinase inhibitor 1C): score 0.30; CTD; 1 papers
- CSRP1 (cysteine and glycine rich protein 1): score 0.30; CTD; 1 papers
- DDX1 (DEAD-box helicase 1): score 0.30; CTD; 1 papers
- CELSR2 (cadherin EGF LAG seven-pass G-type receptor 2): score 0.30; CTD; 1 papers

UMLS: C0014173
